Organism: Gallus gallus
Source: miEAA, miRBase Seed family mature

microRNAs (1):
gga-miR-12222-5p

microRNA set: CUGCUUU
